cytoplasmic microtubule organization
Caenorhabditis elegans, Gene Ontology annotations

A process that is carried out at the cellular level which results in the assembly, arrangement of constituent parts, or disassembly of structures formed of microtubules and associated proteins in the cytoplasm of a cell.

Identifier: GO:0031122
Synonyms: cytoplasmic microtubule organisation
Parent terms: is a microtubule cytoskeleton organization; is a supramolecular fiber organization
Child terms with annotated genes: cytoplasmic microtubule depolymerization (1); astral microtubule organization (10); cortical microtubule organization (1)
Aspect: biological process
Evidence codes: IBA biological aspect of ancestor; IEA electronic annotation; IGI genetic interaction; IMP mutant phenotype

Genes annotated directly (4):
- tbg-1 (Tubulin gamma chain): involved in, IEA
- noca-1 (Non-centrosomal microtubule array protein 1): involved in, IGI with ptrn-1 (occurs in hypodermal cell) PMID:26371552
- ptrn-1 (Patronin (microtubule-binding protein) homolog): involved in, IGI with noca-1 (occurs in hypodermal cell) PMID:26371552; IBA
- mec-7 (Tubulin beta-1 chain): involved in, IMP PMID:7227647

Genes annotated directly: involved in, IBA (6):
dhc-1 grdn-1 vab-10 C36B1.14 gip-1 zyg-12

Further genes annotated to more specific terms (11):
- tpxl-1 (TPX2 domain-containing protein)
- klp-7 (Kinesin-like protein)
- evl-20 (ADP-ribosylation factor-like protein 2)
- atx-2 (Ataxin-2 homolog;Sm domain-containing protein)
- let-711 (CCR4-NOT transcription complex subunit let-711)
- cls-3 (Protein CLASP-3)
- cls-2 (Protein CLASP-2;TOG domain-containing protein)
- dcn-1 (Defective in cullin neddylation protein 1)
- cls-1 (Protein CLASP-1)
- tac-1 (Transforming acid coiled-coil-containing protein 1)
- knl-1 (Outer kinetochore KNL1 complex subunit knl-1)
